Transcription factor: IKZF3 (IKAROS family zinc finger 3)
Species: Homo sapiens
Database: ChEA3 tissue library, liver
Content: genes co-expressed with the factor in samples of this tissue

Co-expressed genes (299):
CD3E, KLRB1, AOAH, TOMM20P2, TRBC1, ARHGAP9, NLRC3, CD160, EOMES, PTPN22, ACAP1, SASH3, IL16, LCK, CCL3, DENND2D, LAX1, RP11-23J18.1, GZMK, TIGIT, TRGV9, FTH1P22, LAT2, PYHIN1, RGS1,
PSTPIP1, RASGRP1, CD96, PTGDR, GIMAP6, LY9, ALOX5AP, FCMR, CD69, COLQ, CXCR6, PTPRC, IL2RB, PRKCH, FASLG, CD244, FOS, MYBL1, CD2, DUSP2, LPXN, KLRK1, SIGLEC17P, TRBJ1-5, PIK3CD,
KLRF1, RP4-742C19.12, MATK, RHOH, SLAMF6, SLAMF7, TRBJ1-3, DUSP1, TRAF3IP3, APOBEC3G, CTD-2320J21.1, TRBJ1-2, TRBJ1-6, SAMD3, GPR171, PTPRCAP, RP11-1094M14.7, IFNL1, RASSF5, STK17A, TRBJ1-1, BCORP1, TRBJ1-4, CCL4, SLC4A10,
TOX, TRGV7, XCL1, TRGC2, TAGAP, STAT4, IGHV1OR15-1, RP11-294C11.4, SH2D1A, TRGV10, KLRC1, SLFN12L, PARP8, GZMOP, TMIGD2, RP11-705C15.2, PVRIG, FGD3, RP11-277P12.6, RASAL3, IL23R, BTBD6P1, TRDJ1, CTC-550B14.10, RP4-738P11.4,
HNRNPA1P70, CYTIP, TRBJ2-3, PTGER4, TRGV8, GIMAP7, RP11-167N4.4, ITK, SIGLEC7, TRDC, KRT73, UBASH3A, RP11-452K12.6, PTPN4, YPEL1, RCSD1, CYRIB, GIMAP1, IPCEF1, RPL38P4, TRDJ4, TRGJP1, ARHGAP45, TRAJ48, TRBVA,
SEPTIN1, IL12RB2, BTG1, KLRD1, TMC8, GIMAP1-GIMAP5, SH2D1B, FYN, TRBJ2-2P, TRGJP2, IFNG, RPL29P29, GPR68, TBC1D10C, TRBJ2-4, NCR1, ZNF831, RCBTB2, XCL2, TRBC2, ITGAL, PITPNC1, ARAP2, RAC2, GBP5,
SYTL3, ARHGAP30, RP11-402J7.2, GZMA, PARVG, CD247, KLRG1, TRGC1, AC004824.1, AC004824.2, SIPA1, JAKMIP1, CMC1, KLRC3, TXK, RP11-1252D15.1, GPR174, DEF6, ADGRE5, AC013264.1, CARD17P, TRAJ49, CARMIL2, LCP1, CD38,
INPP4A, TMEM247, PWWP2AP1, RP11-848P1.7, HMGB3P32, TRAT1, IRF8, CLEC2B, RP11-548K12.5, SLA, NFKBIA, RP11-1094M14.8, NCR3, SCML4, TYROBP, H3-3B, CDK5R1, BET1P1, TRAJ43, MYLIP, RP11-95M15.2, RP11-686D22.10, HCST, STK10, STK4,
TNFSF8, MAP4K1, RPL21P38, CD53, INPP5D, KLRC2, TRDJ2, SYK, RASA2, SIRPG, RUNX2, STK17B, SIDT1, TRBVB, IKZF1, CXCR4, PPP1R15A, CD300A, LCP2, KLRC4-KLRK1, IL2RG, CCR5, GNGT2, RASSF1, PLCL2,
SYNRG, FCRL6, GVINP1, CLNK, FSD1, GPR65, GNG2, LSP1, FGR, IRF1, DOK2, ANXA2R, WDSUB1, SRSF7, PEBP1P3, CCDC69, ETS1, HSH2D, CORO1A, PIK3R5, USP28, PPP1R16B, CST7, CD7, IL27RA,
WBP1LP1, TMEM71, FCRL3, RP11-282M24.1, SNX20, RP11-182I10.2, TMSB10P1, TRAJ47, CARD11, TRGJP, GPR18, KRTAP16-1, ST8SIA4, KIR3DP1, TRBJ2-1, KIR2DL4, ARHGEF3, PDE7A, ABI3, ARHGAP25, SH2D2A, CCND3, PIK3IP1, TRBJ2-7, DDX5,
CTD-3073N11.5, RESF1, SH2D3C, ARID5A, DENND1C, PRKCQ, MCTP2, TCIRG1, SRSF5, P2RX5, GFOD1, RBL2, YWHAQP6, SKAP1, ZFP36L2, BIN2P2, PTPN7, NKG7, PTPN6, NCR2, TSC22D3, RUNX3, TRBJ2-2, PIM2
